# hippocampus development (GO:0021766)

Organism: Homo sapiens
Source: miEAA, GO Annotations indirect mature

microRNAs (380):
hsa-miR-93-5p, hsa-miR-4707-3p, hsa-miR-513a-3p, hsa-miR-4677-5p, hsa-miR-18a-5p, hsa-miR-4469, hsa-miR-3689b-3p, hsa-miR-96-5p, hsa-miR-383-3p, hsa-miR-483-3p, hsa-miR-6885-3p, hsa-miR-4668-5p, hsa-miR-204-5p, hsa-miR-186-3p, hsa-miR-128-3p, hsa-miR-519d-3p, hsa-miR-4753-3p, hsa-miR-4499, hsa-miR-1273h-5p, hsa-miR-520b-3p, hsa-miR-18a-3p, hsa-miR-218-5p, hsa-miR-339-5p, hsa-miR-6833-3p, hsa-miR-140-3p,
hsa-miR-671-5p, hsa-miR-6779-5p, hsa-miR-500a-5p, hsa-miR-195-5p, hsa-miR-302c-3p, hsa-miR-492, hsa-let-7a-3p, hsa-miR-373-3p, hsa-miR-369-3p, hsa-miR-433-3p, hsa-miR-6860, hsa-miR-193b-3p, hsa-miR-520e-3p, hsa-miR-519b-3p, hsa-miR-302e, hsa-miR-26a-1-3p, hsa-miR-5692c, hsa-miR-6867-5p, hsa-miR-6083, hsa-miR-6867-3p, hsa-miR-1285-3p, hsa-miR-5001-5p, hsa-miR-6762-5p, hsa-miR-29a-3p, hsa-miR-3620-3p,
hsa-miR-4252, hsa-miR-4524b-3p, hsa-miR-8485, hsa-miR-744-5p, hsa-miR-2276-5p, hsa-miR-365b-5p, hsa-miR-10b-5p, hsa-miR-183-5p, hsa-miR-6818-5p, hsa-miR-182-5p, hsa-miR-6845-3p, hsa-miR-409-3p, hsa-miR-764, hsa-miR-885-5p, hsa-miR-224-3p, hsa-miR-4286, hsa-miR-616-5p, hsa-miR-4999-5p, hsa-miR-487a-3p, hsa-miR-1234-3p, hsa-miR-6808-5p, hsa-miR-5186, hsa-miR-548ar-3p, hsa-miR-150-5p, hsa-let-7b-3p,
hsa-miR-6799-5p, hsa-miR-6771-3p, hsa-miR-197-3p, hsa-miR-619-5p, hsa-miR-4255, hsa-miR-6512-5p, hsa-miR-6892-3p, hsa-miR-3938, hsa-miR-5683, hsa-miR-412-3p, hsa-miR-1976, hsa-miR-4728-5p, hsa-miR-6791-5p, hsa-miR-6861-5p, hsa-miR-6780a-3p, hsa-miR-630, hsa-miR-372-3p, hsa-miR-4327, hsa-miR-1185-1-3p, hsa-miR-6079, hsa-miR-7113-3p, hsa-miR-4731-5p, hsa-miR-877-5p, hsa-miR-3183, hsa-miR-4685-3p,
hsa-miR-520c-3p, hsa-miR-374b-5p, hsa-miR-7111-3p, hsa-miR-6741-3p, hsa-miR-5696, hsa-miR-3192-5p, hsa-miR-34a-5p, hsa-miR-9-5p, hsa-miR-3156-3p, hsa-miR-7106-5p, hsa-miR-548f-3p, hsa-miR-3675-3p, hsa-miR-3916, hsa-miR-6852-5p, hsa-miR-100-5p, hsa-miR-7107-5p, hsa-miR-511-3p, hsa-miR-92b-3p, hsa-miR-7154-5p, hsa-miR-6862-3p, hsa-miR-512-3p, hsa-miR-3934-5p, hsa-miR-4694-3p, hsa-miR-5694, hsa-miR-513c-3p,
hsa-miR-6511b-3p, hsa-miR-6809-3p, hsa-miR-3606-3p, hsa-miR-26a-5p, hsa-miR-22-5p, hsa-miR-92b-5p, hsa-miR-203a-3p, hsa-miR-6780a-5p, hsa-miR-5692b, hsa-miR-302a-3p, hsa-miR-130b-5p, hsa-miR-4784, hsa-miR-6506-5p, hsa-miR-5697, hsa-miR-7-5p, hsa-miR-449b-3p, hsa-miR-651-3p, hsa-miR-4511, hsa-miR-519a-3p, hsa-miR-331-3p, hsa-miR-222-3p, hsa-miR-6784-3p, hsa-miR-129-2-3p, hsa-miR-3667-3p, hsa-miR-26b-5p,
hsa-miR-4667-3p, hsa-miR-6720-5p, hsa-miR-5586-3p, hsa-miR-128-1-5p, hsa-miR-6837-3p, hsa-miR-8052, hsa-miR-99b-3p, hsa-miR-1185-2-3p, hsa-miR-6754-3p, hsa-miR-3117-5p, hsa-miR-1913, hsa-miR-2116-5p, hsa-miR-25-3p, hsa-miR-4639-3p, hsa-miR-5088-3p, hsa-miR-526b-3p, hsa-miR-548e-3p, hsa-miR-181a-5p, hsa-miR-382-5p, hsa-miR-186-5p, hsa-miR-409-5p, hsa-miR-670-3p, hsa-miR-6785-5p, hsa-miR-3125, hsa-miR-6810-3p,
hsa-miR-762, hsa-miR-5691, hsa-miR-147a, hsa-miR-520d-3p, hsa-miR-1229-3p, hsa-miR-4738-3p, hsa-miR-520h, hsa-miR-16-5p, hsa-miR-616-3p, hsa-miR-6881-3p, hsa-miR-6859-5p, hsa-miR-374c-3p, hsa-miR-129-1-3p, hsa-miR-3190-5p, hsa-miR-33a-3p, hsa-miR-5089-5p, hsa-miR-4465, hsa-miR-3140-3p, hsa-miR-5011-5p, hsa-miR-6868-3p, hsa-miR-4537, hsa-miR-5189-5p, hsa-miR-1237-3p, hsa-miR-4699-3p, hsa-miR-6873-3p,
hsa-miR-4446-5p, hsa-miR-1246, hsa-miR-5006-3p, hsa-miR-4498, hsa-miR-377-3p, hsa-miR-455-3p, hsa-miR-193a-3p, hsa-miR-199a-5p, hsa-miR-6513-3p, hsa-miR-6769b-3p, hsa-miR-670-5p, hsa-miR-6778-3p, hsa-miR-7851-3p, hsa-miR-6805-3p, hsa-miR-127-5p, hsa-miR-124-3p, hsa-miR-17-5p, hsa-miR-101-3p, hsa-miR-375-3p, hsa-miR-1252-5p, hsa-miR-211-5p, hsa-miR-410-3p, hsa-miR-376c-3p, hsa-miR-4311, hsa-miR-4435,
hsa-miR-15a-5p, hsa-miR-4723-3p, hsa-miR-125a-3p, hsa-miR-661, hsa-miR-106a-5p, hsa-miR-4523, hsa-miR-4643, hsa-miR-4768-5p, hsa-miR-4287, hsa-miR-324-3p, hsa-miR-6817-3p, hsa-miR-149-3p, hsa-miR-221-3p, hsa-miR-3692-3p, hsa-miR-128-2-5p, hsa-miR-6787-3p, hsa-miR-20b-5p, hsa-miR-4691-3p, hsa-miR-190a-3p, hsa-miR-4463, hsa-miR-5787, hsa-miR-4505, hsa-miR-1271-5p, hsa-let-7f-2-3p, hsa-miR-4742-3p,
hsa-miR-4793-3p, hsa-miR-642a-5p, hsa-miR-6893-5p, hsa-miR-302b-3p, hsa-miR-92a-3p, hsa-miR-6729-5p, hsa-miR-1297, hsa-miR-3612, hsa-miR-490-3p, hsa-miR-10a-5p, hsa-miR-1910-5p, hsa-miR-3622b-5p, hsa-miR-615-3p, hsa-miR-6516-5p, hsa-miR-196a-3p, hsa-miR-3689a-3p, hsa-miR-4325, hsa-miR-1827, hsa-miR-3199, hsa-miR-3065-3p, hsa-miR-574-5p, hsa-miR-1250-3p, hsa-miR-519c-3p, hsa-miR-4755-5p, hsa-miR-3187-5p,
hsa-miR-432-5p, hsa-miR-6875-3p, hsa-miR-7853-5p, hsa-miR-939-3p, hsa-miR-4301, hsa-miR-3154, hsa-miR-6828-5p, hsa-miR-223-5p, hsa-miR-196a-5p, hsa-miR-4718, hsa-miR-511-5p, hsa-miR-7702, hsa-miR-4649-5p, hsa-miR-4722-5p, hsa-miR-4729, hsa-miR-508-5p, hsa-miR-6499-3p, hsa-miR-7703, hsa-miR-548az-3p, hsa-miR-3658, hsa-miR-6849-3p, hsa-miR-30b-3p, hsa-miR-3124-3p, hsa-miR-6883-5p, hsa-miR-877-3p,
hsa-miR-215-5p, hsa-miR-6511a-3p, hsa-miR-1238-3p, hsa-miR-302d-3p, hsa-miR-5010-3p, hsa-miR-567, hsa-miR-522-3p, hsa-miR-4789-5p, hsa-miR-3689c, hsa-miR-6870-3p, hsa-miR-335-5p, hsa-miR-5589-5p, hsa-miR-612, hsa-miR-6801-3p, hsa-miR-4486, hsa-miR-15b-5p, hsa-miR-4778-3p, hsa-miR-29a-5p, hsa-miR-346, hsa-miR-32-5p, hsa-miR-20a-5p, hsa-miR-1537-5p, hsa-miR-138-5p, hsa-miR-548c-3p, hsa-miR-154-3p,
hsa-miR-224-5p, hsa-miR-155-5p, hsa-miR-769-5p, hsa-miR-365a-5p, hsa-miR-6845-5p, hsa-let-7f-1-3p, hsa-miR-1227-5p, hsa-miR-520a-3p, hsa-miR-650, hsa-miR-4694-5p, hsa-miR-548a-3p, hsa-miR-4803, hsa-miR-7978, hsa-miR-33a-5p, hsa-miR-33b-5p, hsa-miR-425-5p, hsa-miR-3133, hsa-miR-1470, hsa-miR-3150b-3p, hsa-miR-4492, hsa-miR-297, hsa-miR-5582-3p, hsa-miR-1248, hsa-miR-940, hsa-miR-29b-3p,
hsa-miR-8064, hsa-miR-1277-5p, hsa-miR-6512-3p, hsa-miR-6758-3p, hsa-miR-942-5p, hsa-miR-1182, hsa-miR-6866-5p, hsa-miR-105-5p, hsa-miR-1207-3p, hsa-miR-607, hsa-miR-151a-3p, hsa-miR-4292, hsa-miR-6732-3p, hsa-miR-136-5p, hsa-miR-106b-5p, hsa-miR-766-3p, hsa-miR-3671, hsa-miR-367-3p, hsa-miR-19b-3p, hsa-miR-27a-3p, hsa-miR-363-3p, hsa-miR-192-5p, hsa-miR-503-3p, hsa-miR-374a-5p, hsa-miR-520g-3p,
hsa-miR-532-3p, hsa-miR-7110-3p, hsa-miR-98-3p, hsa-miR-504-5p, hsa-miR-501-5p
